# GO0044464 cell part

Organism: Mus musculus
Source: miEAA, miRWalk GO mature

microRNAs (3):
mmu-miR-324-3p mmu-miR-124-3p mmu-miR-9-5p
